microRNA set: regulation of protein stability
Species: Mus musculus
Database: miEAA, miRPathDB GO Biological process mature

microRNAs (5):
mmu-miR-127-3p mmu-miR-206-3p mmu-miR-222-3p mmu-miR-3078-5p mmu-miR-582-3p
